# SMAD2 (SMAD family member 2) (part 7 of 7)

Organism: Homo sapiens
Source: GTRD 20.06
Method: at least one ChIP-seq meta-cluster of the factor in the promoter, -1000 to +100 bp from the transcription start site

Bound genes, continued:
SNRPD1 SNRPD2 SNRPD3 SNRPE SNRPF SNRPF-DT SNRPG SNRPN SNTB1 SNTB2 SNTG1 SNTG2 SNU13 SNUPN SNURF SNW1 SNX1 SNX10 SNX10-AS1 SNX11 SNX12 SNX13 SNX14 SNX15 SNX16
SNX17 SNX18 SNX19 SNX2 SNX21 SNX22 SNX24 SNX25 SNX25P1 SNX27 SNX29 SNX29P2 SNX3 SNX30 SNX30-DT SNX31 SNX32 SNX33 SNX4 SNX5 SNX6 SNX7 SNX8 SNX9 SOAT1
SOBP SOCS1 SOCS2 SOCS2-AS1 SOCS3 SOCS3-DT SOCS4 SOCS5 SOCS6 SOCS7 SOD1 SOD2 SON SORBS1 SORBS2 SORBS2-AS1 SORBS3 SORCS1 SORCS2 SORCS3 SORD SORL1 SORT1 SOS1 SOS2
SOSTDC1 SOWAHA SOWAHB SOWAHC SOWAHD SOX1-OT SOX10 SOX11 SOX12 SOX13 SOX14 SOX15 SOX2 SOX2-OT SOX21 SOX21-AS1 SOX5 SOX6 SOX7 SOX8 SOX9 SOX9-AS1 SP1 SP100 SP110
SP140L SP2 SP3 SP4 SP5 SP6 SP7 SP8 SP9 SPA17 SPACA5 SPACA6 SPACA9 SPAG1 SPAG16 SPAG17 SPAG4 SPAG5 SPAG6 SPAG7 SPAG9 SPARC SPARCL1 SPART SPART-AS1
SPAST SPATA1 SPATA12 SPATA13 SPATA17 SPATA18 SPATA2 SPATA20 SPATA24 SPATA2L SPATA3 SPATA3-AS1 SPATA32 SPATA33 SPATA4 SPATA41 SPATA46 SPATA6 SPATA6L SPATA7 SPATC1L SPATS2 SPATS2L SPC24 SPC25
SPCS1 SPCS2 SPCS3 SPCS3-AS1 SPDEF SPDL1 SPDYA SPDYC SPECC1 SPECC1-DT SPECC1L SPECC1L-ADORA2A SPEF1 SPEF2 SPEG SPEN SPEN-AS1 SPESP1 SPG11 SPG21 SPHK1 SPHK2 SPHKAP SPICE1 SPIDR
SPIN1 SPIN2B SPIN3 SPIN4 SPINDOC SPINK2 SPINK4 SPINK5 SPINT1 SPINT1-AS1 SPINT2 SPIRE1 SPIRE2 SPMIP4 SPMIP5 SPMIP8 SPNS1 SPNS2 SPOCD1 SPOCK1 SPOCK3 SPON2 SPOP SPOPL SPOUT1
SPPL2A SPPL2B SPPL3 SPR SPRED1 SPRED2 SPRED3 SPRING1 SPRTN SPRY1 SPRY2 SPRY4 SPRYD3 SPRYD4 SPRYD7 SPSB1 SPSB3 SPSB4 SPTAN1 SPTB SPTBN1 SPTBN4 SPTBN5 SPTLC1 SPTLC2
SPTLC3 SPTSSA SPTSSB SPTY2D1 SPX SQLE SQLE-DT SQOR SQSTM1 SRA1 SRARP SRBD1 SRC SRCAP SRCAP-AS1 SRCIN1 SRD5A1 SRD5A2 SRD5A3 SRD5A3-AS1 SREBF1 SREBF2 SREK1 SREK1IP1 SRF
SRFBP1 SRGAP1 SRGAP2 SRGAP2C SRGAP3 SRGN SRI SRM SRP14 SRP14-DT SRP19 SRP54 SRP68 SRP72 SRP72P2 SRP9 SRPK1 SRPK2 SRPRA SRPRB SRPX SRR SRRD SRRM1 SRRM2
SRRM2-AS1 SRRM3 SRRM4 SRRM5 SRRT SRSF1 SRSF10 SRSF11 SRSF12 SRSF2 SRSF3 SRSF4 SRSF5 SRSF6 SRSF7 SRSF8 SRSF9 SRXN1 SS18 SS18L1 SS18L2 SSB SSBP1 SSBP2 SSBP3
SSBP4 SSC4D SSC5D SSH1 SSH2 SSH3 SSNA1 SSPN SSPOP SSR1 SSR1P2 SSR2 SSR3 SSR4 SSR4P1 SSRP1 SST SSTR2 SSTR5 SSTR5-AS1 SSU72 SSU72-AS1 SSX2IP ST13 ST18
ST20 ST20-MTHFS ST3GAL1 ST3GAL2 ST3GAL3 ST3GAL4 ST3GAL5 ST3GAL6 ST6GAL1 ST6GAL2 ST6GALNAC1 ST6GALNAC2 ST6GALNAC3 ST6GALNAC4 ST6GALNAC5 ST6GALNAC6 ST7-AS1 ST7-OT4 ST7L ST8SIA1 ST8SIA2 ST8SIA4 ST8SIA5 ST8SIA5-DT ST8SIA6
ST8SIA6-AS1 STAC STAG1 STAG1-DT STAG2 STAG3 STAG3L3 STAG3L4 STAG3L5P STAM STAM-DT STAM2 STAMBP STAMBPL1 STAP1 STAP2 STARD10 STARD13 STARD3 STARD3NL STARD4 STARD5 STARD6 STARD7 STARD8
STARD9 STAT1 STAT2 STAT3 STAT4 STAT4-AS1 STAT6 STAU1 STAU2 STAU2-AS1 STC1 STC2 STEAP1 STEAP2 STEAP2-AS1 STEAP3 STEAP4 STEEP1 STIL STIM1 STIM1-AS1 STIM2 STIM2-AS1 STIMATE STIMATE-MUSTN1
STIP1 STK10 STK11 STK11IP STK16 STK17A STK17B STK24 STK25 STK26 STK3 STK32A STK32B STK32C STK33 STK35 STK36 STK38 STK38L STK4 STK4-DT STK40 STKLD1 STMN1 STMN3
STMND1 STMP1 STN1 STOM STOML1 STOML2 STON2 STOX1 STOX2 STPG1 STPG2 STPG3 STRA6 STRADA STRADB STRAP STRBP STRIP1 STRIP2 STRN STRN3 STRN4 STT3A STT3A-AS1 STT3B
STUB1 STUB1-DT STUM STX10 STX11 STX12 STX16 STX16-NPEPL1 STX17 STX18 STX18-AS1 STX1A STX1B STX2 STX3 STX5 STX5-DT STX6 STX7 STX8 STXBP1 STXBP2 STXBP3 STXBP4 STXBP5
STXBP5-AS1 STXBP5L STYK1 STYX STYXL1 SUB1 SUCLA2 SUCLA2-AS1 SUCLG1 SUCLG2 SUCLG2-DT SUCO SUDS3 SUFU SUGCT SUGP1 SUGP2 SUGT1 SUGT1-DT SUGT1P1 SUGT1P3 SUGT1P4-STRA6LP SUGT1P4-STRA6LP-CCDC180 SULF1 SULF2
SULT1A1 SULT2B1 SULT4A1 SULT6B1 SUMF2 SUMO1 SUMO2 SUMO3 SUN1 SUN2 SUN3 SUOX SUPT16H SUPT20H SUPT3H SUPT4H1 SUPT5H SUPT6H SUPT7L SUPV3L1 SURF1 SURF2 SURF4 SURF6 SUSD1
SUSD2 SUSD4 SUSD5 SUSD6 SUV39H1 SUV39H2 SUZ12 SV2A SV2B SV2C SVBP SVEP1 SVIL SVIL-AS1 SVIP SVOP SVOPL SWAP70 SWI5 SWSAP1 SWT1 SYAP1 SYBU SYCE1L SYCE2
SYCE3 SYCP2 SYCP2L SYDE1 SYDE2 SYF2 SYK SYMPK SYN1 SYN2 SYN3 SYNC SYNCRIP SYNCRIPP1 SYNDIG1 SYNDIG1L SYNE1 SYNE1-AS1 SYNE2 SYNE3-AS1 SYNE4 SYNGAP1 SYNGR1 SYNGR2 SYNGR3
SYNGR4 SYNJ1 SYNJ2 SYNJ2BP SYNJ2BP-COX16 SYNM SYNPO SYNPO2 SYNPR SYNRG SYP SYPL1 SYPL2 SYS1 SYS1-DBNDD2 SYT1 SYT10 SYT11 SYT13 SYT14 SYT15B SYT17 SYT2 SYT3 SYT5
SYT6 SYT7 SYT8 SYT9 SYT9-AS1 SYTL1 SYTL2 SYVN1 SZRD1 SZT2 TAB1 TAB2 TAB3 TAC1 TACC1 TACC2 TACC3 TACO1 TACR1 TACR1-AS1 TADA1 TADA2A TADA2B TADA3 TAF1
TAF10 TAF11 TAF12 TAF13 TAF15 TAF1A TAF1A-AS1 TAF1B TAF1C TAF1D TAF2 TAF3 TAF4 TAF4B TAF5 TAF5L TAF5LP1 TAF6 TAF6L TAF7 TAF8 TAF9 TAF9B TAFA2 TAFA4
TAFA5 TAFAZZIN TAGAP-AS1 TAGLN TAGLN2 TAGLN3 TAL1 TALDO1 TAMALIN TAMM41 TANC1 TANGO2 TANGO6 TANK TAOK1 TAOK2 TAOK3 TAP1 TAP2 TAPBP TAPBPL TAPT1 TAPT1-AS1 TARBP1 TARBP2
TARDBP TARID TARS1 TARS2 TARS3 TAS1R1 TASOR TASOR2 TASP1 TATDN1 TATDN2 TATDN3 TAX1BP1 TAX1BP1-AS1 TAX1BP3 TBC1D1 TBC1D10A TBC1D10B TBC1D12 TBC1D13 TBC1D14 TBC1D15 TBC1D16 TBC1D17 TBC1D19
TBC1D2 TBC1D20 TBC1D22A TBC1D22B TBC1D23 TBC1D24 TBC1D25 TBC1D2B TBC1D30 TBC1D31 TBC1D32 TBC1D4 TBC1D5 TBC1D8 TBC1D8-AS1 TBC1D8B TBC1D9 TBC1D9B TBCA TBCB TBCC TBCCD1 TBCD TBCEL TBCK
TBK1 TBKBP1 TBL1X TBL1XR1 TBL2 TBL3 TBP TBPL1 TBR1 TBX1 TBX15 TBX18 TBX2 TBX20 TBX22 TBX3 TBX4 TBX5 TBX6 TBXAS1 TBXT TC2N TCAF1 TCAIM TCAM1P
TCAP TCEA1 TCEA2 TCEA3 TCEAL1 TCEAL4 TCEAL8 TCEAL9 TCEANC TCEANC2 TCERG1 TCERG1L TCF12 TCF19 TCF20 TCF24 TCF25 TCF3 TCF4 TCF4-AS1 TCF7 TCF7L1 TCF7L2 TCFL5 TCHP
TCIRG1 TCN2 TCOF1 TCP1 TCP11 TCP11L1 TCP11L2 TCTA TCTN1 TCTN2 TCTN3 TDG TDH TDH-AS1 TDP1 TDP2 TDRD10 TDRD3 TDRD5 TDRD7 TDRKH TDRKH-AS1 TDRP TEAD1 TEAD2
TEAD3 TEAD4 TEC TECPR1 TECPR2 TECR TEDC1 TEDC2 TEDC2-AS1 TEF TEFM TEKT3 TELO2 Telomerase-vert TEN1 TEN1-CDK3 TENM2 TENM3 TENM4 TENT2 TENT4A TENT4B TENT5A TENT5B TENT5C
TENT5C-DT TEP1 TEPSIN TERC TERF1 TERF2 TES TESK2 TESMIN TESPA1 TET1 TET2 TET3 TEX10 TEX14 TEX14BP TEX19 TEX2 TEX22 TEX26-AS1 TEX261 TEX264 TEX30 TEX38 TEX9
TFAM TFAP2A TFAP2B TFAP2C TFAP2E TFAP2E-AS1 TFAP4 TFB1M TFB2M TFCP2 TFCP2L1 TFDP1 TFDP2 TFE3 TFEB TFF3 TFG TFIP11 TFIP11-DT TFPI2 TFPT TFR2 TFRC TGDS TGFA
TGFB1 TGFB1I1 TGFB2 TGFB3 TGFBI TGFBR1 TGFBR2 TGFBR3 TGFBRAP1 TGIF1 TGIF2 TGIF2-RAB5IF TGILR TGM1 TGM2 TGOLN2 TGS1 THADA THAP1 THAP10 THAP11 THAP12 THAP2 THAP3 THAP4
THAP5 THAP6 THAP7 THAP7-AS1 THAP8 THAP9 THAP9-AS1 THBS1 THBS2 THBS3 THBS3-AS1 THBS4 THBS4-AS1 THEM4 THEM6 THEMIS2 THNSL1 THNSL2 THOC1 THOC2 THOC3 THOC5 THOC6 THOC7 THOP1
THPO THRAP3 THRB THSD1 THSD4 THSD7A THTPA THUMPD1 THUMPD2 THUMPD3 THUMPD3-AS1 THY1 THYN1 TIA1 TIAL1 TIAM1 TIAM1-AS1 TIAM2 TICAM1 TICAM2 TICRR TIFA TIGAR TIGD1 TIGD3
TIGD4 TIGD5 TIGD6 TIGD7 TIMCC TIMELESS TIMM10 TIMM10B TIMM13 TIMM17A TIMM17B TIMM21 TIMM22 TIMM23 TIMM23B TIMM29 TIMM44 TIMM50 TIMM8A TIMM8B TIMM9 TIMMDC1 TIMP1 TIMP2 TIMP3
TIMP4 TINAGL1 TINCR TINF2 TIPARP TIPE1 TIPIN TIPRL TIRAP TIRAP-AS1 TJAP1 TJP1 TJP2 TJP3 TK1 TK2 TKFC TKT TLCD1 TLCD2 TLCD3A TLCD3B TLCD4 TLCD4-RWDD3 TLCD5
TLDC2 TLE1 TLE1-DT TLE2 TLE3 TLE4 TLE5 TLE6 TLK1 TLK2 TLL1 TLL2 TLN1 TLN2 TLNRD1 TLR1 TLR4 TLR5 TLR6 TLX1 TLX1NB TLX2 TLX3 TM2D1 TM2D2
TM2D3 TM4SF18-AS1 TM4SF19-AS1 TM7SF2 TM7SF3 TM9SF1 TM9SF2 TM9SF3 TM9SF4 TMA16 TMA7 TMBIM1 TMBIM4 TMBIM6 TMC1 TMC2 TMC4 TMC5 TMC5-AS1 TMC6 TMC7 TMC8 TMCC1 TMCC1-DT TMCC2
TMCC3 TMCO1 TMCO4 TMCO6 TMED1 TMED10 TMED2 TMED3 TMED4 TMED5 TMED7 TMED7-TICAM2 TMED8 TMED9 TMEFF1 TMEFF2 TMEM100 TMEM101 TMEM102 TMEM105 TMEM106A TMEM106B TMEM106C TMEM107 TMEM108
TMEM109 TMEM109-DT TMEM11 TMEM11-DT TMEM114 TMEM115 TMEM116 TMEM117 TMEM120A TMEM120B TMEM121 TMEM121B TMEM123 TMEM123-DT TMEM125 TMEM126A TMEM126B TMEM127 TMEM128 TMEM129 TMEM130 TMEM131 TMEM131L TMEM132A TMEM132B
TMEM132D TMEM132E TMEM132E-DT TMEM134 TMEM135 TMEM138 TMEM139 TMEM141 TMEM143 TMEM144 TMEM147 TMEM147-AS1 TMEM14A TMEM14B TMEM14B-DT TMEM14C TMEM150A TMEM150C TMEM151B TMEM154 TMEM160 TMEM161A TMEM161B TMEM161B-DT TMEM163
TMEM164 TMEM165 TMEM167B TMEM167B-DT TMEM168 TMEM169 TMEM17 TMEM170A TMEM170B TMEM171 TMEM175 TMEM177 TMEM178A TMEM178B TMEM179 TMEM179B TMEM18 TMEM18-DT TMEM181 TMEM182 TMEM183A TMEM184A TMEM184B TMEM184C TMEM185A
TMEM185B TMEM186 TMEM187 TMEM190 TMEM191A TMEM192 TMEM196 TMEM198 TMEM198B TMEM200A TMEM200B TMEM200C TMEM201 TMEM203 TMEM205 TMEM208 TMEM209 TMEM214 TMEM215 TMEM216 TMEM217 TMEM218 TMEM219 TMEM220 TMEM220-AS1
TMEM221 TMEM222 TMEM223 TMEM225B TMEM229A TMEM229B TMEM230 TMEM231 TMEM232 TMEM233 TMEM234 TMEM237 TMEM238L TMEM242 TMEM243 TMEM245 TMEM248 TMEM25 TMEM250 TMEM253 TMEM254 TMEM255A TMEM255B TMEM256 TMEM258
TMEM259 TMEM26 TMEM260 TMEM263 TMEM263-DT TMEM266 TMEM267 TMEM268 TMEM269 TMEM271 TMEM272 TMEM30A-DT TMEM33 TMEM35B TMEM37 TMEM38A TMEM38B TMEM39A TMEM39B TMEM40 TMEM41A TMEM41B TMEM42 TMEM43 TMEM44
TMEM45A TMEM45B TMEM47 TMEM50A TMEM50B TMEM51 TMEM51-AS1 TMEM51-AS2 TMEM52 TMEM52B TMEM53 TMEM54 TMEM59 TMEM59L TMEM60 TMEM62 TMEM63A TMEM63B TMEM63C TMEM64 TMEM65 TMEM67 TMEM68 TMEM69 TMEM70
TMEM72 TMEM72-AS1 TMEM74B TMEM79 TMEM80 TMEM86A TMEM87A TMEM87B TMEM8B TMEM9 TMEM91 TMEM94 TMEM97 TMEM98 TMEM9B TMF1 TMIGD3 TMLHE TMOD1 TMOD2 TMOD3 TMPO TMPO-AS1 TMPOP2 TMPPE
TMPRSS11E TMPRSS12 TMPRSS13 TMPRSS15 TMPRSS3 TMPRSS4 TMPRSS7 TMPRSS9 TMSB10 TMSB15B TMSB4X TMT1A TMT1B TMTC1 TMTC2 TMTC3 TMTC4 TMUB1 TMUB2 TMX1 TMX2 TMX2-CTNND1 TMX3 TMX4 TNC
TNF TNFAIP1 TNFAIP2 TNFAIP3 TNFAIP8 TNFRSF10A TNFRSF10A-DT TNFRSF10B TNFRSF10C TNFRSF11A TNFRSF11B TNFRSF12A TNFRSF14 TNFRSF18 TNFRSF19 TNFRSF1A TNFRSF1B TNFRSF21 TNFRSF8 TNFRSF9 TNFSF10 TNFSF11 TNFSF12 TNFSF12-TNFSF13 TNFSF13
TNFSF9 TNIK TNIP1 TNIP2 TNK1 TNK2 TNKS TNKS2 TNKS2-DT TNNC1 TNNC2 TNNI3 TNNT1 TNPO1 TNPO2 TNPO3 TNRC18 TNRC6A TNRC6B TNRC6C TNS1 TNS1-AS1 TNS2 TNS2-AS1 TNS3
TNS4 TOB1 TOB1-AS1 TOB2 TOE1 TOGARAM1 TOGARAM2 TOLLIP TOM1 TOM1L1 TOM1L2 TOMM20 TOMM20L TOMM22 TOMM34 TOMM40 TOMM40L TOMM40P4 TOMM5 TOMM6 TOMM7 TOMM70 TONSL TOP1 TOP1MT
TOP2A TOP2B TOP3A TOP3B TOP6BL TOPBP1 TOPORS TOR1A TOR1AIP1 TOR1AIP2 TOR1B TOR2A TOR3A TOR4A TOX2 TOX3 TOX4 TP53 TP53BP1 TP53BP2 TP53I11 TP53I13 TP53I3 TP53INP1 TP53INP2
TP53RK TP53TG1 TP53TG5 TP73 TPBG TPBGL TPCN1 TPCN2 TPD52 TPD52L1 TPD52L2 TPGS1 TPGS2 TPH2 TPI1 TPI1P2 TPK1 TPM1 TPM2 TPM3 TPM3P9 TPM4 TPMT TPP1 TPP2
TPPP TPR TPRA1 TPRG1 TPRG1L TPRKB TPRN TPRX1 TPRXL TPST1 TPST2 TPT1 TPTEP1 TPX2 TRA2A TRA2B TRABD TRABD-AS1 TRABD2B TRADD TRAF1 TRAF2 TRAF3 TRAF3IP2 TRAF3IP2-AS1
TRAF4 TRAF5 TRAF6 TRAF7 TRAFD1 TRAIP TRAJ59 TRAK1 TRAK2 TRAM1 TRAM1L1 TRAM2 TRAM2-AS1 TRANK1 TRAP1 TRAPPC1 TRAPPC10 TRAPPC11 TRAPPC12 TRAPPC13 TRAPPC14 TRAPPC2 TRAPPC2B TRAPPC2L TRAPPC3
TRAPPC4 TRAPPC5 TRAPPC6A TRAPPC6B TRAPPC8 TRAPPC9 TRBJ2-1 TRBJ2-2 TRBV13 TRBV29-1 TRBV30 TRCR1 TRD-AS1 TRDMT1 TREH TRERF1 TREX1 TREX2 TRGV7 TRH TRHDE TRIAP1 TRIB1 TRIB2 TRIB3
TRIL TRIM11 TRIM13 TRIM14 TRIM16 TRIM16L TRIM17 TRIM2 TRIM21 TRIM23 TRIM24 TRIM25 TRIM26 TRIM27 TRIM28 TRIM29 TRIM3 TRIM32 TRIM33 TRIM34 TRIM35 TRIM36 TRIM37 TRIM38 TRIM39
TRIM4 TRIM41 TRIM44 TRIM45 TRIM46 TRIM47 TRIM5 TRIM52 TRIM56 TRIM58 TRIM59 TRIM59-IFT80 TRIM6 TRIM6-TRIM34 TRIM62 TRIM65 TRIM67 TRIM67-AS1 TRIM68 TRIM69 TRIM7 TRIM77 TRIM8 TRIM9 TRIML2
TRIO TRIOBP TRIP10 TRIP11 TRIP12 TRIP13 TRIP4 TRIP6 TRIQK TRIR TRIT1 TRMO TRMT1 TRMT10A TRMT10B TRMT10C TRMT11 TRMT112 TRMT13 TRMT1L TRMT2A TRMT2B TRMT44 TRMT5 TRMT6
TRMT61A TRMT61B TRMT9B TRMU TRNAU1AP TRNP1 TRNT1 TRO TROAP TRPA1 TRPC1 TRPC3 TRPC4 TRPC4AP TRPC5 TRPC6 TRPC7 TRPC7-AS2 TRPM3 TRPM4 TRPM6 TRPM7 TRPM8 TRPS1 TRPT1
TRPV3 TRPV4 TRPV6 TRRAP TRUB1 TRUB2 TSACC TSC1 TSC2 TSC22D1 TSC22D1-AS1 TSC22D2 TSC22D3 TSC22D4 TSEN15 TSEN2 TSEN34 TSEN54 TSFM TSG101 TSGA10 TSGA10IP TSHR TSHZ1 TSHZ3
TSKU TSKU-AS1 TSLIG1 TSLIG2 TSLIG3B TSLIG3C TSLP TSN TSNARE1 TSNAX TSNAX-DISC1 TSNAX-DT TSNAXIP1 TSPAN1 TSPAN10 TSPAN11 TSPAN12 TSPAN13 TSPAN14 TSPAN15 TSPAN16 TSPAN17 TSPAN18 TSPAN19 TSPAN2
TSPAN3 TSPAN31 TSPAN33 TSPAN4 TSPAN5 TSPAN6 TSPAN7 TSPAN9 TSPEAR TSPO TSPOAP1-AS1 TSPY26P TSPYL1 TSPYL2 TSPYL4 TSR1 TSR2 TSR3 TSSC4 TSSK3 TSSK6 TST TSTD1 TSTD2 TSTD3
TTBK1 TTBK2 TTC1 TTC12 TTC12-DT TTC13 TTC14 TTC14-DT TTC16 TTC17 TTC19 TTC21A TTC21B TTC22 TTC23 TTC23L TTC23L-AS1 TTC27 TTC28 TTC28-AS1 TTC3 TTC31 TTC32 TTC33 TTC36-AS1
TTC38 TTC39A TTC39A-AS1 TTC39B TTC39C TTC39C-AS1 TTC4 TTC41P TTC5 TTC6 TTC7A TTC7B TTC8 TTC9 TTC9-DT TTC9B TTC9C TTF1 TTF2 TTI1 TTI2 TTK TTL TTLL1 TTLL11
TTLL12 TTLL13 TTLL3 TTLL4 TTLL5 TTLL6 TTLL7 TTLL9 TTPAL TTYH1 TTYH3 TUB TUBA1A TUBA1B TUBA1C TUBA3FP TUBA4A TUBA4B TUBB TUBB2A TUBB2B TUBB3 TUBB4A TUBB4B TUBB6
TUBB8 TUBB8P6 TUBBP6 TUBD1 TUBE1 TUBG1 TUBG2 TUBGCP2 TUBGCP3 TUBGCP4 TUBGCP5 TUBGCP6 TUFM TUFT1 TULP3 TULP4 TUNAR TUSC1 TUSC2 TUSC3 TUT1 TUT4 TUT7 TVP23B TVP23C
TVP23C-CDRT4 TWF1 TWF2 TWF2-DT TWIST1 TWIST2 TWNK TWSG1 TWSG1-DT TXLNA TXLNG TXN TXN2 TXNDC11 TXNDC12 TXNDC15 TXNDC16 TXNDC17 TXNDC5 TXNDC9 TXNIP TXNL1 TXNL4A TXNL4B TXNRD1
TXNRD2 TXNRD3 TYK2 TYMP TYMS TYRO3 TYRP1 TYSND1 TYW1 TYW1B TYW2 TYW3 TYW5 TZMP1 U2AF1L4 U2AF2 U2SURP U2SURP-AS1 U47924.1 U47924.2 U62317.2 U7 U91328.2 U95743.1 UACA
UAP1 UAP1L1 UBA1 UBA2 UBA3 UBA5 UBA52 UBA6 UBA6-DT UBAC1 UBAC2 UBAC2-AS1 UBALD1 UBALD2 UBAP1 UBAP1L UBAP2 UBAP2L UBASH3B UBB UBC UBE2A UBE2B UBE2C UBE2D1
UBE2D2 UBE2D3 UBE2D4 UBE2E1 UBE2E2 UBE2E2-DT UBE2E3 UBE2F UBE2F-SCLY UBE2G1 UBE2G2 UBE2H UBE2I UBE2J1 UBE2J2 UBE2K UBE2L3 UBE2L5 UBE2L6 UBE2M UBE2N UBE2O UBE2Q1 UBE2Q2 UBE2Q2P1
UBE2R2 UBE2S UBE2T UBE2V1 UBE2V1P10 UBE2V1P4 UBE2V2 UBE2W UBE2Z UBE3A UBE3B UBE3C UBE3D UBE4A UBE4B UBFD1 UBIAD1 UBL3 UBL4A UBL5 UBL7 UBL7-DT UBLCP1 UBN1 UBN2
UBOX5 UBP1 UBQLN1 UBQLN1-AS1 UBQLN2 UBQLN4 UBR1 UBR2 UBR3 UBR4 UBR5 UBR7 UBTD1 UBTD2 UBTF UBXN1 UBXN10 UBXN10-AS1 UBXN11 UBXN2A UBXN2B UBXN4 UBXN6 UBXN7 UBXN7-AS1
UBXN8 UCHL1 UCHL1-DT UCHL3 UCHL5 UCK1 UCK2 UCKL1 UCN UCP1 UCP2 UEVLD UFC1 UFD1 UFD1-AS1 UFL1 UFM1 UFSP1 UFSP2 UGCG UGDH UGDH-AS1 UGGT1 UGGT2 UGP2
UGT2B15 UGT3A1 UGT3A2 UGT8 UHMK1 UHRF1 UHRF2 UIMC1 ULBP1 ULBP2 ULBP3 ULK1 ULK2 ULK3 ULK4 UMAD1 UMPS UNC119 UNC119B UNC13B UNC13C UNC13D UNC45A UNC50 UNC5A
UNC5B UNC5B-AS1 UNC5C UNC5D UNC79 UNC80 UNC93B1 UNCX UNG UNK UNKL UNKL-AS1 UPB1 UPF1 UPF2 UPF3A UPF3B UPK1A UPK3B UPP1 UPP2 UPRT UQCC1 UQCC2 UQCC3
UQCC4 UQCC5 UQCC6 UQCR10 UQCR11 UQCRB UQCRB-AS1 UQCRBP2 UQCRC1 UQCRC2 UQCRFS1 UQCRFS1-DT UQCRH UQCRQ URAHP URB1 URB2 URGCP URGCP-MRPS24 URI1 URM1 UROD UROS USB1 USE1
USF1 USF2 USH1C USHBP1 USO1 USP1 USP10 USP11 USP12 USP13 USP14 USP15 USP16 USP18 USP19 USP2 USP2-AS1 USP20 USP21 USP22 USP24 USP25 USP27X USP27X-DT USP28
USP3 USP3-AS1 USP30 USP31 USP32 USP33 USP34 USP34-DT USP35 USP36 USP37 USP38 USP38-DT USP39 USP4 USP40 USP41P USP42 USP43 USP44 USP45 USP46 USP46-DT USP47 USP48
USP49 USP5 USP53 USP54 USP6 USP6NL USP7 USP7-AS1 USP8 USP9X USPL1 UST UTP11 UTP14A UTP15 UTP18 UTP20 UTP23 UTP25 UTP3 UTP4 UTP6 UTRN UTS2 UTS2B
UVRAG UVSSA UXS1 UXT VAC14 VAMP1 VAMP2 VAMP3 VAMP4 VAMP7 VAMP8 VANGL1 VANGL2 VAPA VAPB VARS1 VARS2 VASH1 VASH2 VASN VASP VAT1 VAT1L VAV1 VAV2
VAV3 VAX1 VAX2 VBP1 VCAM1 VCAN VCAN-AS1 VCF1 VCF2 VCL VCP VCPIP1 VCPKMT VDAC1 VDAC2 VDAC3 VDR VEGFA VEGFB VEPH1 VESTAR VEZF1 VEZT VGF VGLL2
VGLL3 VGLL4 VHL VIL1 VILL VIM VIM-AS1 VIPAS39 VIPR1 VIRMA VIRMA-DT VKORC1 VKORC1L1 VLDLR VLDLR-AS1 VMA12 VMA21 VMA22 VMAC VMO1 VMP1 VN1R18P VNN3P VOPP1 VPS11
VPS13A VPS13B VPS13B-DT VPS13C VPS13D VPS16 VPS18 VPS25 VPS26A VPS26B VPS26C VPS28 VPS29 VPS33A VPS33B VPS33B-DT VPS35 VPS35L VPS36 VPS37A VPS37B VPS37C VPS37D VPS39 VPS41
VPS45 VPS4A VPS4B VPS50 VPS51 VPS52 VPS53 VPS54 VPS72 VPS8 VPS9D1 VPS9D1-AS1 VRK1 VRK2 VRK3 VRTN VSIG10 VSIG10L VSIG2 VSNL1 VSTM2A VTA1 VTCN1 VTI1A VTI1B
VTN VTRNA1-1 VTRNA1-2 VTRNA1-3 VWA1 VWA3B VWA5A VWA5B1 VWA5B2 VWA7 VWA8 VWA8-AS1 VWCE VWDE VWF VXN WAC WAPL WAPL-DT WARS1 WARS2 WARS2-AS1 WAS WASF1 WASF2
WASF3 WASH3P WASHC2A WASHC2C WASHC2FP WASHC3 WASHC4 WASHC5 WASL WASL-DT WBP1 WBP11 WBP2 WBP2NL WBP4 WDCP WDFY1 WDFY2 WDFY3 WDFY3-AS2 WDHD1 WDPCP WDR1 WDR11 WDR11-DT
WDR12 WDR13 WDR17 WDR18 WDR19 WDR20 WDR24 WDR25 WDR26 WDR27 WDR3 WDR31 WDR33 WDR35 WDR35-DT WDR36 WDR37 WDR38 WDR4 WDR41 WDR43 WDR44 WDR45 WDR45B WDR46
WDR47 WDR48 WDR5 WDR53 WDR54 WDR55 WDR59 WDR5B WDR5B-DT WDR6 WDR62 WDR7 WDR70 WDR72 WDR73 WDR74 WDR75 WDR76 WDR77 WDR81 WDR82 WDR83 WDR83OS WDR86 WDR86-AS1
WDR87 WDR89 WDR90 WDR91 WDR93 WDSUB1 WDTC1 WEE1 WEE2-AS1 WFDC1 WFDC3 WFIKKN1 WFS1 WHAMM WHR1 WHRN WHSC1L2P WIF1 WIPF1 WIPF2 WIPF3 WIPI1 WIPI2 WIZ WLS
WNK1 WNK2 WNK3 WNK4 WNT10A WNT10B WNT11 WNT2B WNT3 WNT4 WNT5A WNT5A-AS1 WNT5B WNT6 WNT7A WNT7B WNT9A WRAP53 WRAP73 WRNIP1 WSB1 WSB2 WSCD1 WSCD2 WT1
WT1-AS WTAP WTAPP1 WTIP WWC1 WWC2 WWC2-AS1 WWC2-AS2 WWC3 WWOX WWP1 WWP1-AS1 WWP2 WWTR1 WWTR1-AS1 XAB2 XBP1 XDH XG XIAP XIAPP3 XIST XKR4 XKR5 XKR6
XKR7 XKR9 XNDC1N XPA XPC XPNPEP1 XPNPEP3 XPO1 XPO4 XPO5 XPO6 XPO7 XPOT XPOTP1 XPR1 XRCC1 XRCC2 XRCC3 XRCC4 XRCC5 XRCC6 XRN1 XRN2 XRRA1 XTBD1
XXYLT1 XYLB XYLT1 XYLT2 YAE1 YAE1-DT YAF2 YAP1 YAP1-DT YARS1 YARS2 YBEY YBX1 YBX1P7 YBX2 YBX3 YDJC YEATS2 YEATS4 YES1 YIF1A YIF1B YIPF1 YIPF2 YIPF3
YIPF4 YIPF5 YIPF6 YJU2 YJU2B YKT6 YLPM1 YME1L1 YOD1 YPEL1 YPEL2 YPEL3 YPEL3-DT YPEL5 YRDC YTHDC1 YTHDC2 YTHDF1 YTHDF2 YTHDF3 YWHAB YWHAE YWHAEP7 YWHAG YWHAH
YWHAH-AS1 YWHAQ YWHAZ YY1 YY1AP1 Y_RNA Z82173.1 Z82214.1 Z82244.2 Z83851.1 Z93241.1 Z93930.2 Z93930.3 Z94721.1 Z95114.4 Z97198.1 Z97200.1 Z97653.1 Z98749.1 Z98752.4 Z99572.1 Z99774.1 Z99943.1 ZACN ZAP70
ZAR1L ZBBX ZBED11 ZBED3 ZBED3-AS1 ZBED4 ZBED5 ZBED5-AS1 ZBED6 ZBED8 ZBED8L ZBTB1 ZBTB10 ZBTB11 ZBTB11-AS1 ZBTB12 ZBTB14 ZBTB16 ZBTB17 ZBTB18 ZBTB2 ZBTB20 ZBTB20-AS4 ZBTB21 ZBTB22
ZBTB24 ZBTB25 ZBTB26 ZBTB3 ZBTB32 ZBTB33 ZBTB34 ZBTB35 ZBTB37 ZBTB38 ZBTB39 ZBTB4 ZBTB40 ZBTB41 ZBTB43 ZBTB44 ZBTB44-DT ZBTB45 ZBTB46 ZBTB47 ZBTB48 ZBTB49 ZBTB5 ZBTB6 ZBTB7A
ZBTB7B ZBTB7C ZBTB8A ZBTB9 ZC2HC1A ZC2HC1C ZC3H10 ZC3H11A ZC3H12A ZC3H12C ZC3H13 ZC3H14 ZC3H15 ZC3H18 ZC3H3 ZC3H4 ZC3H6 ZC3H7A ZC3H7B ZC3H8 ZC3HAV1 ZC3HAV1L ZC3HC1 ZC4H2 ZCCHC10
ZCCHC12 ZCCHC14 ZCCHC17 ZCCHC18 ZCCHC2 ZCCHC24 ZCCHC4 ZCCHC7 ZCCHC8 ZCCHC9 ZCRB1 ZCWPW1 ZCWPW2 ZDBF2 ZDHHC1 ZDHHC12 ZDHHC13 ZDHHC14 ZDHHC15 ZDHHC16 ZDHHC17 ZDHHC18 ZDHHC2 ZDHHC20 ZDHHC21
ZDHHC22 ZDHHC23 ZDHHC24 ZDHHC3 ZDHHC4 ZDHHC5 ZDHHC6 ZDHHC7 ZDHHC8 ZDHHC8BP ZDHHC9 ZEB1 ZEB1-AS1 ZEB2 ZEB2-AS1 ZER1 ZFAND1 ZFAND2A ZFAND2A-DT ZFAND2B ZFAND3 ZFAND3-DT ZFAND4 ZFAND5 ZFAND6
ZFAS1 ZFAT ZFC3H1 ZFHX2 ZFHX3 ZFHX3-AS1 ZFHX4 ZFHX4-AS1 ZFP1 ZFP14 ZFP2 ZFP28 ZFP28-DT ZFP3 ZFP3-DT ZFP30 ZFP36 ZFP36L1 ZFP36L2 ZFP37 ZFP41 ZFP42 ZFP62 ZFP64 ZFP69
ZFP69B ZFP82 ZFP90 ZFP91 ZFPL1 ZFPM1 ZFPM2 ZFR ZFTA ZFTRAF1 ZFX ZFX-AS1 ZFYVE1 ZFYVE16 ZFYVE19 ZFYVE21 ZFYVE26 ZFYVE27 ZFYVE28 ZFYVE9 ZG16B ZGPAT ZGRF1 ZHX1 ZHX1-C8orf76
ZHX2 ZHX3 ZIC1 ZIC2 ZIC3 ZIC4 ZIC5 ZKSCAN1 ZKSCAN2 ZKSCAN2-DT ZKSCAN3 ZKSCAN4 ZKSCAN5 ZKSCAN8 ZMAT1 ZMAT2 ZMAT3 ZMAT4 ZMAT5 ZMIZ1 ZMIZ1-AS1 ZMIZ2 ZMPSTE24 ZMYM1 ZMYM2
ZMYM3 ZMYM4 ZMYM5 ZMYM6 ZMYND10 ZMYND11 ZMYND12 ZMYND15 ZMYND19 ZMYND8 ZNF10 ZNF100 ZNF101 ZNF106 ZNF107 ZNF112 ZNF114 ZNF12 ZNF121 ZNF133 ZNF134 ZNF135 ZNF136 ZNF138 ZNF14
ZNF140 ZNF141 ZNF142 ZNF143 ZNF143-AS1 ZNF146 ZNF148 ZNF155 ZNF16 ZNF160 ZNF165 ZNF169 ZNF17 ZNF174 ZNF175 ZNF18 ZNF180 ZNF181 ZNF182 ZNF184 ZNF185 ZNF189 ZNF19 ZNF195 ZNF2
ZNF20 ZNF200 ZNF202 ZNF205 ZNF207 ZNF211 ZNF212 ZNF213 ZNF213-AS1 ZNF214 ZNF215 ZNF217 ZNF219 ZNF22-AS1 ZNF221 ZNF222 ZNF223 ZNF224 ZNF225 ZNF225-AS1 ZNF226 ZNF227 ZNF229 ZNF23 ZNF230
ZNF230-DT ZNF232 ZNF232-AS1 ZNF233 ZNF234 ZNF235 ZNF236 ZNF236-DT ZNF239 ZNF24 ZNF248 ZNF25 ZNF25-DT ZNF250 ZNF251 ZNF252P ZNF252P-AS1 ZNF253 ZNF254 ZNF256 ZNF26 ZNF260 ZNF263 ZNF264 ZNF266
ZNF267 ZNF268 ZNF271P ZNF273 ZNF274 ZNF276 ZNF276-AS1 ZNF277 ZNF28 ZNF280A ZNF280B ZNF280C ZNF280D ZNF281 ZNF282 ZNF283 ZNF284 ZNF285 ZNF286A ZNF286B ZNF287 ZNF292 ZNF295-AS1 ZNF296 ZNF3
ZNF30 ZNF300 ZNF300P1 ZNF302 ZNF304 ZNF311 ZNF316 ZNF317 ZNF318 ZNF319 ZNF32 ZNF320 ZNF321P ZNF322 ZNF324 ZNF324B ZNF326 ZNF329 ZNF331 ZNF333 ZNF334 ZNF335 ZNF337 ZNF337-AS1 ZNF33A
ZNF33B ZNF34 ZNF341 ZNF341-AS1 ZNF343 ZNF345 ZNF346 ZNF347 ZNF35 ZNF350 ZNF354A ZNF354B ZNF354C ZNF358 ZNF362 ZNF365 ZNF367 ZNF37A ZNF37BP ZNF382 ZNF383 ZNF384 ZNF385A ZNF385B ZNF385C
ZNF385D-AS2 ZNF391 ZNF394 ZNF395 ZNF396 ZNF397 ZNF398 ZNF407 ZNF407-AS1 ZNF408 ZNF41 ZNF410 ZNF414 ZNF415 ZNF416 ZNF417 ZNF418 ZNF419 ZNF420 ZNF423 ZNF425 ZNF426 ZNF426-DT ZNF428 ZNF429
ZNF43 ZNF430 ZNF431 ZNF432 ZNF433 ZNF433-AS1 ZNF436 ZNF436-AS1 ZNF438 ZNF439 ZNF44 ZNF440 ZNF441 ZNF442 ZNF443 ZNF444 ZNF445 ZNF446 ZNF449 ZNF45 ZNF451 ZNF460 ZNF460-AS1 ZNF461 ZNF462
ZNF467 ZNF468 ZNF470 ZNF470-DT ZNF473 ZNF48 ZNF480 ZNF483 ZNF484 ZNF485 ZNF486 ZNF487 ZNF488 ZNF490 ZNF491 ZNF492 ZNF493 ZNF496 ZNF497 ZNF500 ZNF501 ZNF502 ZNF503 ZNF503-AS1 ZNF503-AS2
ZNF506 ZNF507 ZNF510 ZNF511 ZNF511-PRAP1 ZNF512 ZNF512B ZNF513 ZNF514 ZNF516 ZNF516-AS1 ZNF516-DT ZNF517 ZNF518A ZNF518B ZNF519 ZNF521 ZNF524 ZNF525 ZNF526 ZNF527 ZNF528 ZNF528-AS1 ZNF529 ZNF529-AS1
ZNF530 ZNF532 ZNF536 ZNF540 ZNF542P ZNF543 ZNF544 ZNF546 ZNF547 ZNF548 ZNF549 ZNF550 ZNF551 ZNF552 ZNF554 ZNF555 ZNF556 ZNF557 ZNF558 ZNF559 ZNF559-ZNF177 ZNF561 ZNF561-AS1 ZNF562 ZNF563
ZNF564 ZNF565 ZNF566 ZNF566-AS1 ZNF567 ZNF568 ZNF569 ZNF56P ZNF57 ZNF570 ZNF571 ZNF572 ZNF573 ZNF574 ZNF575 ZNF576 ZNF577 ZNF578 ZNF579 ZNF580 ZNF581 ZNF582 ZNF582-DT ZNF583 ZNF584
ZNF585A ZNF585B ZNF586 ZNF587 ZNF587B ZNF589 ZNF592 ZNF593 ZNF594 ZNF594-DT ZNF595 ZNF596 ZNF597 ZNF598 ZNF599 ZNF600 ZNF605 ZNF606 ZNF606-AS1 ZNF607 ZNF608 ZNF609 ZNF610 ZNF611 ZNF613
ZNF614 ZNF615 ZNF616 ZNF619 ZNF620 ZNF621 ZNF622 ZNF623 ZNF624 ZNF625 ZNF626 ZNF627 ZNF628 ZNF629 ZNF630 ZNF638 ZNF639 ZNF641 ZNF644 ZNF646 ZNF649 ZNF649-AS1 ZNF652 ZNF652-AS1 ZNF653
ZNF654 ZNF655 ZNF658 ZNF66 ZNF664 ZNF665 ZNF667 ZNF667-AS1 ZNF668 ZNF669 ZNF670 ZNF670-ZNF695 ZNF671 ZNF672 ZNF674 ZNF674-AS1 ZNF675 ZNF677 ZNF678 ZNF680 ZNF681 ZNF682 ZNF683 ZNF684 ZNF687
ZNF687-AS1 ZNF688 ZNF689 ZNF69 ZNF691 ZNF691-DT ZNF692 ZNF692-DT ZNF695 ZNF696 ZNF697 ZNF699 ZNF7 ZNF70 ZNF700 ZNF701 ZNF702P ZNF703 ZNF704 ZNF706 ZNF708 ZNF709 ZNF71 ZNF710 ZNF711
ZNF713 ZNF714 ZNF716 ZNF717 ZNF718 ZNF721 ZNF724 ZNF726 ZNF727 ZNF729 ZNF730 ZNF732 ZNF736 ZNF737 ZNF738 ZNF74 ZNF740 ZNF746 ZNF747 ZNF747-DT ZNF749 ZNF750 ZNF75A ZNF75D ZNF76
ZNF761 ZNF763 ZNF764 ZNF765 ZNF766 ZNF767P ZNF768 ZNF77 ZNF770 ZNF771 ZNF772 ZNF773 ZNF774 ZNF775 ZNF775-AS1 ZNF776 ZNF777 ZNF778 ZNF778-DT ZNF780A ZNF780B ZNF781 ZNF782 ZNF783 ZNF784
ZNF785 ZNF786 ZNF787 ZNF789 ZNF79 ZNF790 ZNF790-AS1 ZNF791 ZNF792 ZNF793 ZNF793-AS1 ZNF799 ZNF8 ZNF8-DT ZNF8-ERVK3-1 ZNF800 ZNF804A ZNF804B ZNF805 ZNF808 ZNF81 ZNF813 ZNF814 ZNF816 ZNF816-ZNF321P
ZNF818P ZNF821 ZNF823 ZNF827 ZNF829 ZNF83 ZNF830 ZNF833P ZNF836 ZNF837 ZNF839 ZNF839P1 ZNF84 ZNF84-DT ZNF841 ZNF843 ZNF844 ZNF845 ZNF85 ZNF850 ZNF850-DT ZNF852 ZNF853 ZNF860 ZNF862
ZNF865 ZNF875 ZNF876P ZNF878 ZNF879 ZNF880 ZNF888 ZNF891 ZNF892 ZNF90 ZNF91 ZNF92 ZNF93 ZNF98 ZNF99 ZNFX1 ZNG1B ZNG1E ZNHIT1 ZNHIT2 ZNHIT3 ZNHIT6 ZNRD2 ZNRF1 ZNRF2
ZNRF3 ZP2 ZP3 ZPBP ZPR1 ZRANB2 ZRANB2-DT ZRANB3 ZRSR2 ZSCAN1 ZSCAN10 ZSCAN12 ZSCAN16 ZSCAN16-AS1 ZSCAN18 ZSCAN2 ZSCAN20 ZSCAN21 ZSCAN22 ZSCAN23 ZSCAN25 ZSCAN26 ZSCAN29 ZSCAN30 ZSCAN31
ZSCAN32 ZSCAN5A ZSCAN5A-AS1 ZSCAN9 ZSWIM1 ZSWIM3 ZSWIM4 ZSWIM5 ZSWIM6 ZSWIM7 ZSWIM8 ZSWIM9 ZUP1 ZW10 ZWILCH ZWINT ZXDC ZYG11A ZYG11B ZYX ZZEF1 ZZZ3
